# protein phosphatase type 1 complex (GO:0000164)

Organism: Homo sapiens
Source: miEAA, GO Annotations indirect mature

microRNAs (542):
hsa-miR-1273h-5p, hsa-miR-518d-5p, hsa-miR-611, hsa-miR-4769-5p, hsa-miR-367-3p, hsa-miR-374b-5p, hsa-miR-4758-3p, hsa-miR-3189-5p, hsa-miR-1207-5p, hsa-miR-1250-3p, hsa-miR-1234-3p, hsa-miR-5011-5p, hsa-miR-6796-5p, hsa-miR-3180-5p, hsa-miR-10b-5p, hsa-miR-548ah-5p, hsa-miR-1825, hsa-miR-4723-5p, hsa-miR-4252, hsa-miR-92b-3p, hsa-miR-3681-3p, hsa-miR-6795-3p, hsa-miR-32-3p, hsa-miR-3666, hsa-miR-26a-5p,
hsa-miR-1228-3p, hsa-miR-6732-3p, hsa-miR-6509-3p, hsa-miR-582-5p, hsa-miR-802, hsa-miR-549a-3p, hsa-miR-4756-5p, hsa-miR-6838-5p, hsa-miR-520g-3p, hsa-miR-6873-3p, hsa-miR-3927-3p, hsa-miR-513c-5p, hsa-miR-6776-5p, hsa-miR-151b, hsa-miR-542-3p, hsa-miR-519d-3p, hsa-miR-4510, hsa-miR-1277-5p, hsa-miR-5000-5p, hsa-miR-34c-5p, hsa-miR-3146, hsa-miR-6749-3p, hsa-miR-6812-5p, hsa-miR-410-3p, hsa-miR-3652,
hsa-miR-6825-5p, hsa-miR-92a-2-5p, hsa-miR-5692c, hsa-miR-922, hsa-miR-26b-5p, hsa-miR-424-5p, hsa-miR-4652-5p, hsa-miR-4483, hsa-miR-92a-3p, hsa-miR-4668-5p, hsa-miR-200c-3p, hsa-miR-1276, hsa-miR-1267, hsa-miR-4793-3p, hsa-miR-379-3p, hsa-miR-19a-3p, hsa-miR-4302, hsa-miR-6821-3p, hsa-miR-6794-5p, hsa-miR-510-3p, hsa-miR-5588-3p, hsa-miR-429, hsa-miR-6074, hsa-miR-6857-5p, hsa-miR-188-3p,
hsa-miR-548az-5p, hsa-miR-940, hsa-miR-192-3p, hsa-miR-4667-3p, hsa-miR-4436b-5p, hsa-miR-2110, hsa-miR-3915, hsa-miR-3143, hsa-miR-4768-3p, hsa-let-7a-5p, hsa-miR-1245a, hsa-miR-3942-3p, hsa-miR-96-5p, hsa-miR-508-3p, hsa-miR-151a-5p, hsa-miR-7974, hsa-miR-335-5p, hsa-miR-3665, hsa-miR-6746-5p, hsa-miR-519b-3p, hsa-miR-4691-5p, hsa-let-7c-5p, hsa-miR-6511a-5p, hsa-miR-301a-3p, hsa-miR-4786-3p,
hsa-miR-944, hsa-miR-15b-5p, hsa-miR-1249-5p, hsa-miR-4266, hsa-miR-3179, hsa-miR-30c-5p, hsa-miR-4257, hsa-miR-6800-3p, hsa-miR-665, hsa-miR-640, hsa-miR-98-3p, hsa-miR-5586-5p, hsa-miR-16-5p, hsa-miR-7843-3p, hsa-miR-6808-5p, hsa-miR-6720-5p, hsa-miR-4291, hsa-miR-4698, hsa-miR-454-3p, hsa-let-7f-2-3p, hsa-miR-4666a-3p, hsa-miR-609, hsa-miR-329-5p, hsa-miR-7851-3p, hsa-miR-3664-3p,
hsa-miR-4495, hsa-let-7f-1-3p, hsa-miR-643, hsa-miR-633, hsa-miR-1321, hsa-miR-1185-2-3p, hsa-miR-103a-3p, hsa-miR-550a-5p, hsa-miR-1260a, hsa-miR-590-3p, hsa-miR-548a-3p, hsa-miR-367-5p, hsa-miR-6858-5p, hsa-miR-25-3p, hsa-miR-7155-5p, hsa-miR-4458, hsa-let-7b-5p, hsa-miR-2114-5p, hsa-miR-6507-5p, hsa-miR-363-5p, hsa-miR-1224-5p, hsa-miR-2355-5p, hsa-miR-3619-5p, hsa-miR-218-5p, hsa-miR-4284,
hsa-miR-4430, hsa-miR-1236-3p, hsa-miR-6810-5p, hsa-miR-670-3p, hsa-miR-3929, hsa-miR-216a-3p, hsa-miR-196a-5p, hsa-miR-6883-5p, hsa-miR-1293, hsa-miR-766-3p, hsa-miR-8077, hsa-miR-4701-3p, hsa-miR-4465, hsa-miR-140-3p, hsa-miR-4329, hsa-miR-4768-5p, hsa-miR-6843-3p, hsa-miR-558, hsa-miR-4526, hsa-miR-377-5p, hsa-miR-4649-3p, hsa-miR-7160-5p, hsa-miR-552-5p, hsa-miR-3191-3p, hsa-miR-5698,
hsa-miR-6747-3p, hsa-miR-98-5p, hsa-miR-4301, hsa-miR-637, hsa-miR-5194, hsa-miR-1262, hsa-miR-6742-5p, hsa-miR-15a-5p, hsa-miR-1976, hsa-miR-26b-3p, hsa-miR-548g-5p, hsa-miR-519b-5p, hsa-miR-5004-5p, hsa-miR-4518, hsa-miR-4491, hsa-miR-2467-3p, hsa-miR-4295, hsa-miR-6868-3p, hsa-miR-764, hsa-miR-130b-3p, hsa-miR-6742-3p, hsa-miR-3151-5p, hsa-miR-488-3p, hsa-miR-6745, hsa-miR-6779-5p,
hsa-miR-301b-3p, hsa-miR-4478, hsa-miR-7110-3p, hsa-miR-342-5p, hsa-miR-122-5p, hsa-miR-3928-3p, hsa-miR-4668-3p, hsa-miR-526b-3p, hsa-miR-6761-5p, hsa-miR-1468-3p, hsa-miR-660-3p, hsa-miR-548n, hsa-miR-450a-1-3p, hsa-miR-127-5p, hsa-miR-221-3p, hsa-miR-6848-3p, hsa-miR-6780a-5p, hsa-miR-4652-3p, hsa-miR-6737-5p, hsa-miR-4433b-3p, hsa-miR-4699-5p, hsa-miR-449b-5p, hsa-miR-3202, hsa-miR-4519, hsa-miR-522-5p,
hsa-miR-1914-3p, hsa-miR-3689b-3p, hsa-miR-4728-5p, hsa-miR-4657, hsa-miR-149-3p, hsa-miR-512-5p, hsa-miR-4685-3p, hsa-miR-299-3p, hsa-miR-6884-5p, hsa-miR-3184-3p, hsa-miR-196b-5p, hsa-let-7g-5p, hsa-miR-6747-5p, hsa-miR-6513-5p, hsa-miR-494-3p, hsa-miR-4680-3p, hsa-miR-374a-5p, hsa-miR-642a-5p, hsa-miR-142-3p, hsa-miR-5006-3p, hsa-miR-636, hsa-miR-6807-5p, hsa-let-7i-5p, hsa-miR-6756-5p, hsa-miR-4662a-5p,
hsa-miR-6133, hsa-miR-942-5p, hsa-miR-4722-5p, hsa-miR-25-5p, hsa-miR-195-5p, hsa-miR-3689c, hsa-miR-2052, hsa-miR-4447, hsa-miR-3612, hsa-miR-4777-5p, hsa-miR-24-3p, hsa-miR-200a-3p, hsa-miR-4755-5p, hsa-miR-30b-5p, hsa-miR-6777-3p, hsa-miR-4433a-3p, hsa-miR-141-3p, hsa-miR-181d-5p, hsa-miR-6876-5p, hsa-miR-6874-3p, hsa-miR-3913-5p, hsa-miR-3973, hsa-miR-4695-5p, hsa-miR-548av-3p, hsa-miR-493-3p,
hsa-miR-4803, hsa-miR-4789-5p, hsa-miR-548f-5p, hsa-miR-6831-5p, hsa-miR-4645-3p, hsa-miR-202-3p, hsa-miR-381-3p, hsa-miR-519a-3p, hsa-miR-6887-3p, hsa-miR-6733-5p, hsa-miR-128-3p, hsa-miR-3664-5p, hsa-miR-5002-3p, hsa-miR-4679, hsa-let-7e-5p, hsa-miR-548t-5p, hsa-miR-4739, hsa-miR-3192-5p, hsa-miR-6893-5p, hsa-miR-6826-3p, hsa-miR-1261, hsa-miR-4763-3p, hsa-miR-105-5p, hsa-miR-3201, hsa-miR-1193,
hsa-miR-548e-3p, hsa-miR-539-5p, hsa-miR-4271, hsa-miR-548e-5p, hsa-miR-4287, hsa-miR-34b-3p, hsa-miR-548aj-5p, hsa-miR-6849-3p, hsa-miR-1248, hsa-miR-1238-3p, hsa-miR-4328, hsa-miR-6867-3p, hsa-miR-7113-3p, hsa-miR-4663, hsa-miR-214-3p, hsa-miR-4751, hsa-miR-6782-5p, hsa-miR-4280, hsa-miR-1264, hsa-let-7a-3p, hsa-miR-510-5p, hsa-miR-490-3p, hsa-miR-4500, hsa-miR-520c-5p, hsa-miR-3156-3p,
hsa-miR-4684-3p, hsa-miR-3137, hsa-miR-4687-3p, hsa-miR-148b-5p, hsa-miR-101-3p, hsa-miR-1908-3p, hsa-miR-498-5p, hsa-miR-7703, hsa-miR-6785-5p, hsa-miR-8067, hsa-miR-194-3p, hsa-miR-3120-3p, hsa-miR-4639-5p, hsa-miR-29b-1-5p, hsa-miR-593-5p, hsa-miR-6515-3p, hsa-miR-548f-3p, hsa-miR-548aw, hsa-miR-369-3p, hsa-miR-219a-2-3p, hsa-miR-203b-3p, hsa-miR-6512-3p, hsa-miR-650, hsa-miR-6130, hsa-miR-658,
hsa-miR-7150, hsa-miR-4282, hsa-miR-4539, hsa-miR-4251, hsa-miR-3609, hsa-miR-3660, hsa-miR-5191, hsa-miR-4736, hsa-miR-4469, hsa-miR-219b-3p, hsa-miR-661, hsa-miR-6856-3p, hsa-miR-4476, hsa-miR-10a-5p, hsa-miR-1297, hsa-miR-34a-5p, hsa-miR-3614-5p, hsa-miR-519c-5p, hsa-miR-3942-5p, hsa-miR-6870-5p, hsa-miR-3150b-3p, hsa-miR-6739-5p, hsa-miR-32-5p, hsa-miR-4654, hsa-miR-4533,
hsa-miR-4446-5p, hsa-miR-449a, hsa-miR-300, hsa-miR-4801, hsa-miR-6086, hsa-miR-3145-3p, hsa-miR-200b-3p, hsa-miR-485-5p, hsa-miR-7977, hsa-miR-3064-5p, hsa-miR-508-5p, hsa-miR-363-3p, hsa-miR-148b-3p, hsa-let-7d-5p, hsa-miR-3153, hsa-miR-652-5p, hsa-miR-6847-5p, hsa-miR-514b-5p, hsa-miR-1910-3p, hsa-miR-5685, hsa-miR-6757-3p, hsa-miR-2392, hsa-miR-3662, hsa-miR-7107-5p, hsa-miR-1266-5p,
hsa-miR-6504-5p, hsa-miR-519c-3p, hsa-miR-6817-3p, hsa-miR-4487, hsa-miR-6127, hsa-miR-518e-5p, hsa-miR-4784, hsa-miR-450b-3p, hsa-miR-497-5p, hsa-miR-6858-3p, hsa-miR-526a-5p, hsa-miR-3191-5p, hsa-miR-19b-3p, hsa-miR-7853-5p, hsa-miR-130a-3p, hsa-miR-608, hsa-miR-4665-3p, hsa-miR-302c-5p, hsa-miR-30a-5p, hsa-miR-378a-5p, hsa-miR-1298-3p, hsa-miR-6738-5p, hsa-miR-512-3p, hsa-miR-4700-5p, hsa-miR-4651,
hsa-miR-4731-3p, hsa-miR-6819-5p, hsa-miR-6736-5p, hsa-miR-3611, hsa-miR-5699-5p, hsa-miR-5690, hsa-miR-5692b, hsa-miR-30b-3p, hsa-miR-520f-5p, hsa-miR-548g-3p, hsa-miR-1185-1-3p, hsa-miR-181c-5p, hsa-miR-638, hsa-miR-8062, hsa-miR-1470, hsa-miR-136-5p, hsa-miR-20a-5p, hsa-miR-766-5p, hsa-miR-30d-5p, hsa-miR-380-3p, hsa-miR-7111-5p, hsa-miR-5197-3p, hsa-miR-8485, hsa-miR-4522, hsa-miR-4664-5p,
hsa-miR-627-3p, hsa-miR-5193, hsa-let-7f-5p, hsa-miR-124-3p, hsa-miR-4472, hsa-miR-4716-3p, hsa-miR-491-5p, hsa-miR-519a-5p, hsa-let-7b-3p, hsa-miR-6797-5p, hsa-miR-6129, hsa-miR-376a-2-5p, hsa-miR-6792-3p, hsa-miR-615-3p, hsa-miR-93-5p, hsa-miR-520h, hsa-miR-425-5p, hsa-miR-551b-5p, hsa-miR-4762-3p, hsa-miR-1260b, hsa-miR-651-5p, hsa-miR-3160-3p, hsa-miR-4689, hsa-miR-4303, hsa-miR-550a-3-5p,
hsa-miR-4713-3p, hsa-miR-342-3p, hsa-miR-621, hsa-miR-3122, hsa-miR-4703-5p, hsa-miR-6514-3p, hsa-miR-1827, hsa-miR-17-5p, hsa-miR-106a-5p, hsa-miR-761, hsa-miR-4690-3p, hsa-miR-548ar-3p, hsa-miR-138-2-3p, hsa-miR-4450, hsa-miR-6790-3p, hsa-miR-4725-3p, hsa-miR-548x-5p, hsa-miR-106a-3p, hsa-miR-3689a-3p, hsa-miR-6771-5p, hsa-miR-1271-3p, hsa-miR-8089, hsa-miR-4667-5p, hsa-miR-6833-3p, hsa-miR-891a-3p,
hsa-miR-4743-3p, hsa-miR-7106-5p, hsa-miR-548au-3p, hsa-miR-6124, hsa-miR-6165, hsa-miR-3185, hsa-miR-887-5p, hsa-miR-181a-5p, hsa-miR-518f-5p, hsa-miR-4791, hsa-miR-30e-5p, hsa-miR-3131, hsa-miR-675-3p, hsa-miR-575, hsa-miR-1245b-3p, hsa-miR-20b-3p, hsa-miR-20b-5p, hsa-miR-106b-5p, hsa-miR-4277, hsa-miR-186-5p, hsa-miR-371b-3p, hsa-miR-3936, hsa-miR-6780b-5p, hsa-miR-1237-3p, hsa-miR-548az-3p,
hsa-miR-6811-3p, hsa-miR-6766-5p, hsa-miR-5197-5p, hsa-miR-383-3p, hsa-miR-6500-3p, hsa-miR-6888-5p, hsa-miR-8079, hsa-miR-181b-5p, hsa-miR-664a-3p, hsa-miR-4676-5p, hsa-miR-3144-5p, hsa-miR-5582-3p, hsa-miR-769-3p, hsa-miR-411-3p, hsa-miR-6508-5p, hsa-miR-488-5p, hsa-miR-523-5p
